# MST1/STK4

Organism: Homo sapiens
Source: PTMsigDB
Category: kinase substrate sites curated by PhosphoSitePlus

Substrates and sites (19):
- ABL1 (ABL proto-oncogene 1, non-receptor tyrosine kinase): T735
- AURKB (aurora kinase B): T232
- BECN1 (beclin 1): T108
- FOXO1 (forkhead box O1): S212; S218; S235; S234
- FOXO3 (forkhead box O3): S243; S209; S231; S232; S215
- H2AX (H2A.X variant histone): S139
- H2BC3 (H2B clustered histone 3): S14
- IRF3 (interferon regulatory factor 3): T75; T253
- ITGA2 (integrin subunit alpha 2): S1180
- LATS1 (large tumor suppressor kinase 1): T1079
- MAP1LC3B (microtubule associated protein 1 light chain 3 beta): T50
- MOB1A (MOB kinase activator 1A): T35
- MOB1B (MOB kinase activator 1B): T35; T12
- NR3C1 (nuclear receptor subfamily 3 group C member 1): S682; T562; T668; S746
- PRDX1 (peroxiredoxin 1): T183; T90; T18
- STK38 (serine/threonine kinase 38): T444
- STK4 (serine/threonine kinase 4): T183; T353; T367
- TNNI3 (troponin I3, cardiac type): T129; T143; T31; T51
- UNC5B (unc-5 netrin receptor B): T428
